Relations of Homo sapiens CCL23 in curated interaction databases, through Pathway Commons

CCL23 interacts with CCL21 (IntAct/BioGRID) [PMID 28381538]; CCR1 (BioGRID/HPRD) [PMID 9558365, 9886417]; IDE (IntAct/BioGRID) [PMID 28514442, 33961781]; MUCL1 (BioGRID) [PMID 26186194].